right atrium endocardial lining
Mus musculus, Alliance of Genome Resources curated wild-type expression

Identifier: EMAPA:17325
Parent terms: is a atrium endocardial lining; part of right atrium
Child terms with annotated genes: right atrium auricular region endocardial lining (4)
Aspect: anatomical structure

Genes expressed here (11):
- Irx5 (Iroquois homeobox 5): (TS21, RNA in situ) PMID:11118473; (TS19, RNA in situ) PMID:10926765
- Eng (endoglin): (TS19, immunohistochemistry) PMID:33373688; (TS23, immunohistochemistry) PMID:33373688; 1 more
- Ccn2 (cellular communication network factor 2): (TS20, RNA in situ) PMID:12712324; (TS22, RNA in situ) PMID:12712324
- Pecam1 (platelet/endothelial cell adhesion molecule 1): (TS23, immunohistochemistry) PMID:33373688; (TS19, immunohistochemistry) PMID:33373688; 1 more
- Tbx20 (T-box 20): (TS22, RNA in situ) PMID:10940636
- Nrg1 (neuregulin 1): (TS23, RNA in situ) PMID:9342050; (TS26, RNA in situ) PMID:9342050
- H19 (H19, imprinted maternally expressed transcript): (TS27, RNA in situ) PMID:31678627; (TS22, RNA in situ) PMID:31678627; 1 more
- Gja4 (gap junction protein, alpha 4): (TS22, immunohistochemistry) PMID:10842360
- Kdr (kinase insert domain protein receptor): (TS20, RNA in situ) PMID:8287798
- Ednrb (endothelin receptor type B): (TS22, RNA in situ) PMID:25050930
- Nrp1 (neuropilin 1): (TS20, immunohistochemistry) PMID:8575331

Further genes annotated to more specific terms (1):
Tll1
